Organism: Homo sapiens
Source: UniBind robust binding sites
Method: ChIP-seq peaks with a well-placed motif match, within 1000 bases of a transcription start site; from most of the collection's experiments

Genes with a site, most supported first (2163):
PEX10, H6PD, DNAJC16, AGMAT, RNU1-2, UBR4, EMC1-AS1, RNU4-28P, EIF4G3, ECE1-AS1, AL109936.2, PNRC2, RCAN3, SRRM1, CLIC4, PAFAH2, MRPS6P1, ARID1A, ENSG00000290006, NR0B2, LOC105376892, SNHG12, SNORA16A, TAF12, AL360012.1,
RNU11, ENSG00000289291, AL357500.1, ENSG00000277916, SRSF4, PUM1, BSDC1, S100PBP, YARS1, AK2, SMIM12, ZMYM6, ZMYM1, ENSG00000271741, Metazoa_SRP, TFAP2E-AS1, CLSPN, AL139286.2, AGO3, STK40, MEAF6, SNIP1, FHL3, AKIRIN1, MFSD2A,
RNU5F-1, KIF2C, LINC01144, KLHL27, LRRC41, UQCRH, KTI12, AL445685.1, ENSG00000285839, MAGOH, MAGOH-DT, CYB5R5, MIR4422HG, LINC02777, ENSG00000237352, ITGB3BP, EFCAB7, PGM1, ENSG00000233877, LINC01359, AL357078.2, DYNLT5, DNAI4, MIER1, ENSG00000289394,
IL23R, LRRC7-AS1, LRRC40, SRSF11, ACADM, ENSG00000230863, MSH4, PRKACB, RPF1, AC099063.1, LRRC8B, AL596214.1, AC093423.2, LRRC8D, ENSG00000272931, CDC7, EPHX4, ENSG00000289483, GFI1, BCAR3, DPYD-AS2, FRRS1, AGL, DBT, ENSG00000230287,
CDC14A, AC104457.2, EXTL2, SLC30A7, AC104506.1, ENSG00000271578, ENSG00000228347, ENSG00000237460, MIR7852, TMEM167B, TMEM167B-DT, GNAI3, ENSG00000290117, ALX3, RNU6-792P, SLC16A1, ENSG00000226419, PTPN22, ATP1A1, AL390066.2, AL390066.1, RNU1-75P, LIX1L-AS1, RBM8A, ENSG00000280778,
ENSG00000289565, LOC124904613, ENSG00000235988, H2BC21, RPL6P31, RPRD2, TARS2, ADAMTSL4, MIR4257, ENSG00000289457, LOC101928059, MIR6737, RPS27, TPM3, FLAD1, HAPLN2, AL590666.3, METTL25B, ISG20L2, SH2D2A, ETV3, CD1C, IFI16, PEA15-AS1, CD84,
ARHGAP30, AL592295.4, AL592295.5, ATF6, ATF6-DT, TADA1, MAEL, ILDR2, LINC01363, MPC2, DCAF6, RN7SL333P, GORAB, GORAB-AS1, PRRC2C, PRDX6, PRDX6-AS1, KLHL20, ENSG00000270084, ZBTB37, GAS5, RASAL2, ABL2, LOC124900429, ENSG00000231564,
TOR1AIP1, AL353708.3, CEP350, AL353708.1, ENSG00000270711, COLGALT2, GS1-204I12.4, TPR, ODR4, PDC, LINC01036, ENSG00000223847, RGS18, RO60, UCHL5, ENSG00000233410, DDX59, DDX59-AS1, TMEM9, PTPN7, PPP1R12B, ENSG00000228288, AC098934.4, KLHL12, CHI3L1,
LAX1, SNRPE, ENSG00000226330, ENSG00000225063, LOC124900428, IKBKE, DYRK3, DYRK3-AS1, CR1L, CD46P1, ENSG00000203709, ENSG00000289071, C1orf74, LINC02608, FLVCR1, FLVCR1-DT, ENSG00000213036, KCTD3, ESRRG, RRP15, EPRS1, MTARC2, TP53BP2, ENSG00000288999, EPHX1,
RAB4A, RAB4A-AS1, COA6, COA6-AS1, ENSG00000289377, LNCATV, LINC01348, LYST, ENSG00000229291, MTR, CHRM3-AS2, EXO1, ENSG00000288723, HNRNPU, SMYD3-AS1, ENSG00000230813, ENSG00000235021, ENSG00000227953, AHCTF1, AL390860.1, LOC102724446, OR11L1, ZNF672, ZNF692, ZNF692-DT,
WDR37, IDI1, ENSG00000289994, ENSG00000233117, RNU6-163P, GDI2, AL596094.1, ENSG00000289934, SFMBT2, ENSG00000278982, DHTKD1, MINDY3, ARL5B, PLXDC2, LOC124902388, AL358780.1, ENSG00000289528, DNAJC1, PIP4K2A, ENSG00000279819, ARHGAP21, GPR158-AS1, APBB1IP, MASTL, YME1L1,
ACBD5, AL160291.1, BAMBI, ZNF438, EPC1, CUL2, ZNF33A, ZNF37A, ENSG00000283930, ZNF33B, LOC105378268, NCOA4, RPL23AP61, ENSG00000289299, ENSG00000248682, CSTF2T, ENSG00000289527, Y_RNA, CCDC6, JMJD1C, MRPL35P2, CTNNA3, DDX21, SUPV3L1, SAR1A,
PSAP, ENSG00000231471, RNU6-883P, ENSG00000237139, SEC24C, LOC124902453, KAT6B, VDAC2, LRMDA, AC010997.2, ANXA11, SHLD2, GLUD1, RN7SL78P, PTEN, KLLN, MLDHR, ENSG00000227905, LIPN, PANK1, AL391704.1, HECTD2, KIF11, MYOF, FRA10AC1,
ENTPD1-AS1, ZNF518A, AC021037.1, AL136181.1, PIK3AP1, FRAT1, GOT1, GOT1-DT, ERLIN1, LZTS2, ENSG00000166272, CYP17A1, BORCS7, ENSG00000270316, AL358790.1, AL356608.1, NT5C2, TAF5, STN1, MXI1, DUSP5, PDCD4, ENSG00000203497, AL592546.3, ABLIM1,
CACUL1, GRK5, ENSG00000228485, AL731566.3, HMX3, EEF1AKMT2, ENSG00000258539, EDRF1-DT, BET1L, RIC8A, TOLLIP, TOLLIP-DT, RNU7-50P, TRIM22, MRPL17, H3P33, AC124276.1, CYP2R1, AC110058.1, LOC124902847, TCP11L1, ENSG00000284969, CD59, SLC1A2-AS1, ZNF408,
ARHGAP1, OR5B21, LPXN, ZFP91, ENSG00000255073, OR4D6, LINC02739, ENSG00000255139, MS4A7, MS4A14, PRPF19, ENSG00000257052, AP003559.1, RPLP0P2, FADS3, PRDX5, TRMT112, AP005273.1, SLC25A45, ENSG00000290057, ENSG00000290061, MUS81, CFL1, PITPNM1, ACY3,
KMT5B, PPP6R3, MIR6754, MIR3165, FOLR1-AS1, ARAP1, ENSG00000285693, FCHSD2, LOC100419713, POLD3, RPS3, SNORD15A, EMSY, EMSY-DT, AP001189.5, LINC02757, LRRC32, AP002812.2, INTS4, AP002768.1, DLG2, TMEM126B, CREBZF, PICALM, ENSG00000254699,
EED, ENSG00000288809, HIKESHI, TMEM135, SMCO4, MRE11, ANKRD49, PIWIL4, ENSG00000245552, SESN3, FAM76B, CEP57, TMEM123, TMEM123-DT, LINC02552, ENSG00000255336, SLC35F2, RAB39A, POGLUT3, FDX1, ARHGAP20, AP003973.2, LINC02550, LAYN, DLAT,
RBM7, C11orf71, ENSG00000255663, BUD13, BUD13-DT, PCSK7, RNF214, FXYD2, SMIM35, ATP5MG, AP001267.1, ENSG00000285827, RN7SL688P, HMBS, LOC124900316, USP2-AS1, ARHGEF12, CRTAM, ZNF202, ENSG00000290080, NFRKB, PRDM10, PRDM10-DT, ZBTB44-DT, ZBTB44,
KDM5A, CCDC77, ENSG00000275811, ENSG00000289832, CACNA2D4, AC005342.2, AC005414.1, CCND2, ENSG00000285901, SCNN1A, GAPDH, CD4, EMG1, PHB2, ENSG00000290146, C1RL, C1RL-AS1, NECAP1, ENSG00000279865, A2M, CLEC12A, ETV6, DDX47, PTPRO, LMO3,
PLEKHA5, PYROXD1, RECQL, GOLT1B, LINC02955, IRAG2, INTS13, FAR2-AS1, DENND5B, ETFBKMT, FGD4, ALG10B, ENSG00000273015, ARID2, ENSG00000289229, AC025031.4, PCED1B-AS1, RACGAP1, LARP4, TMT1A, ENSG00000289695, MYG1, SCAT2, IKZF4, AC034102.7,
COQ10A, CS, ENSG00000257303, PAN2, ATP5F1B, SNORD59A, PTGES3, KICS2, ENSG00000243024, ENSG00000280320, TBC1D30, GNS, ENSG00000288591, LLPH, LLPH-DT, DYRK2, SAXO6, SLC35E3, MDM2, YEATS4, BEST3, CNOT2, PRANCR, PTPRB, ZFC3H1,
THAP2, TBC1D15, AC025257.1, GLIPR1, OSBPL8, ENSG00000257526, NAV3, AC079598.1, ENSG00000258224, SOCS2, NR2C1, SNRPF, SNRPF-DT, HAL, ENSG00000257878, ENSG00000289949, TMPO, TMPO-AS1, ENSG00000225185, MIR1827, RNA5SP368, SSH1, ACACB, TCHP, OAS1,
AC079384.1, MAP1LC3B2, ENSG00000290033, PRKAB1, PRKAB1-AS1, RNF10, LOC128071547, KDM2B, SETD1B, LINC01089, CLIP1, ENSG00000289831, CCDC62, SBNO1-AS1, KMT5A, SNRNP35, ENSG00000280097, ENSG00000278973, ENSG00000280444, TPTE2-AS1, MPHOSPH8, USPL1, HMGB1, ALOX5AP, ENSG00000236094,
HSPH1, ENSG00000289617, N4BP2L2, ENSG00000226968, ENSG00000234535, FOXO1, RN7SL597P, MIR5006, TPT1, ENSG00000170919, SLC25A30, ENSG00000251015, ENSG00000205105, RN7SL700P, SUCLA2, SUCLA2-AS1, RB1, RB1-DT, FNDC3A, TRIM13, MIR3613, RNASEH2B, GUCY1B2, TDRD3, DIS3,
PIBF1, LINC00393, FBXL3, MYCBP2-AS1, SPRY2, TGDS, RPL7P45, TNFSF13B, AL139384.2, NDRG2, ZNF219, TMEM253, HNRNPC, TRAV38-2DV8, LRP10, RBM23, ENSG00000237054, PABPN1, IPO4, AL136295.17, TINF2, ENSG00000289979, ARHGAP5, ENSG00000258655, SPTSSA,
BAZ1A, PPP2R3C, PRORP, ENSG00000258790, TTC6, RN7SL3, ENSG00000214900, TMX1, MAPK1IP1L, DLGAP5, AL161757.2, ARID4A, PSMA3-AS1, TIMM9, KIAA0586, SIPA1L1, DNAL1, FCF1, AREL1, TMED10, AL691403.2, AF107885.2, TGFB3, AC016526.2, AC007686.4,
CIPC, ENSG00000259164, AL357172.1, AL049775.2, AL049775.3, HISLA, CALM1, ATXN3, PAPOLA, ENSG00000260806, BCL11B, EVL, PPP2R5C, ENSG00000259088, ZNF839, MARK3, ATP5MJ, AL583722.2, KATNBL1, EIF2AK4, EXD1, CHP1, LOC105370791, TMEM87A, GANC,
SERF2, MIR1282, SORD, SHC4, EID1, ATP8B4, AP4E1, ENSG00000273674, ARPP19, PIGB, PIGBOS1, CCPG1, PIERCE2, NEDD4, LINC03065, POLR2M, ENSG00000289948, MINDY2, MINDY2-DT, CCNB2, APH1B, AC100830.3, SLC51B, DPP8, RAB11A,
MAP2K1, PIAS1, PKM, HEXA, HEXA-AS1, ENSG00000260729, ADPGK, ADPGK-AS1, CYP11A1, ENSG00000261821, CSK, MPI, PPCDC, UBE2Q2, MESD, FSD2, WDR73, SEC11A, AKAP13, ISG20, ABHD2, AC013565.3, POLGARF, POLG, POLG-DT,
IDH2, TTLL13, ENSG00000261147, SV2B, AC127520.1, FAM169BP, TM2D3, ENSG00000289028, POLR3K, SNRNP25, WDR90, ENSG00000228201, AC009041.1, ECI1, ENSG00000279520, AMDHD2, ENSG00000215154, LOC652276, SRL, ENSG00000285952, USP7, AC007220.2, VPS35L, ENSG00000275908, CRYM,
COG7, LOC124903667, NDUFAB1, ARHGAP17, LOC100421173, IL21R, XPO6, CLN3, ENSG00000261832, QPRT, SPN, MAZ, AC009133.4, ENSG00000279789, LOC112694756, DCTPP1, ITGAL, MIR762HG, AC074050.2, CLUHP3, KRABD5, ENSG00000279344, MIR3935, ENSG00000279019, RSPRY1,
PSME3IP1, ENSG00000260451, CMTM1, AC010542.5, CTCF, LOC100505942, DPEP2, NQO1, NQO1-DT, CHST4, AC009127.1, ENSG00000289937, PMFBP1, ENSG00000279420, AC099508.1, WWOX-AS1, CDH13-AS2, LINC02139, ENSG00000289932, ENSG00000268804, ENSG00000269667, AC092723.4, C16orf95, C16orf95-DT, CBFA2T3,
ANKRD11, MC1R, SMG6, ENSG00000279872, CLUH, AC005696.1, ENO3, MIR6864, MIR6865, ACADVL, DLG4, CYB5D1, NAA38, ENSG00000280046, VAMP2, AC002091.1, SNHG29, ENSG00000277108, SNORD49A, DHRS7B, LINC03146, ENSG00000266416, AC061975.1, VTN, SPAG5,
ENSG00000227543, PHF12, MYO18A, TAOK1, MIR4523, ENSG00000265293, RPL23, SNORA21, MSL1, NKIRAS2, DNAJC7, STAT5A, STAT5B, STAT3, AC067852.3, COASY, AC100793.4, RAMP2, RAMP2-AS1, CNTD1, COA3, AARSD1, PTGES3L-AARSD1, RUNDC1, PTGES3L,
DUSP3, CFAP97D1, TMEM101, AC003043.2, ITGA2B, GPATCH8, ACBD4, HEXIM2, ENSG00000224505, ABI3, GNGT2, PPP1R9B, LOC105371824, SPAG9, COX11, STXBP4, TMEM100, ENSG00000262408, SCPEP1, MSI2, MRPS23, AC015813.1, ENSG00000286788, LOC124904154, YPEL2,
MIR4729, RNFT1, RNFT1-DT, USP32, BRIP1, AC005821.2, AC005828.2, DCAF7, ENSG00000288894, MAP3K3, STRADA, SMARCD2, CD79B, ENSG00000285947, TEX2, POLG2, PITPNC1, NOL11, RN7SL622P, AMZ2, AC005332.1, FAM20A, LINC00469, CD300A, CD300LF,
RAB37, FDXR, NUP85, GRB2, LLGL2, MRPL38, ACOX1, TEN1, TEN1-CDK3, SNORD1B, SNORD1A, SEPTIN9, AC111170.1, TNRC6C, TMC6, USP36, AC116025.2, LOC101928855, AC027601.4, ENSG00000185168, AC139530.1, ENSG00000262660, MRPL12, CSNK1D, NARF,
NARF-AS2, ENSG00000262147, AC124283.1, ENOSF1, ENSG00000235422, MYL12A, AP005329.3, TGIF1, ENSG00000177337, ENSG00000262001, ANKRD12, NDUFV2-AS1, ENSG00000266891, NAPG, IMPA2, LDLRAD4, AC011731.1, AC090772.1, KCTD1, UBA52P9, TRAPPC8, AC009831.1, RNF125, ENSG00000263917, PIK3C3,
SIGLEC15, ARK2N, ST8SIA5-DT, RNU6-708P, ACAA2, SCARNA17, ENSG00000252139, ENSG00000267322, MRO, CCDC68, WDR7, TXNL1, AC105105.1, TNFRSF11A, AC064801.1, BCL2, KDSR, KDSR-DT, TIMM21, FBXO15, ENSG00000266844, PTBP1, ARHGAP45, DOT1L, TIMM13,
TLE2, S1PR4, ENSG00000289471, NCLN, SMIM24, AC004637.1, AC011498.3, DPP9, PTPRS, RFX2, RFX2-AS1, VAV1, SNAPC2, AC010336.2, TIMM44, AC010336.8, ELAVL1, ENSG00000289255, ZNF121, CDKN2D, ECSIT, FBXW9, TNPO2, RAD23A, MIR27A,
MIR23A, MIR24-2, RFX1, AC022098.4, RLN3, ADGRE5, DNAJB1, ENSG00000289333, ENSG00000280332, GTPBP3, TMEM221, JAK3, UBA52, ENSG00000064489, RFXANK, ENSG00000213999, BORCS8, GATAD2A, ZNF101, LINC00662, LINC02987, PDCD5, NUDT19, ENSG00000267475, ZNF181,
AC020910.5, IGFLR1, SDHAF1, ZNF529, ZNF529-AS1, ZNF383, ZNF570, ZNF569, PSMD8, MAP4K1, AC104534.1, SIRT2, NFKBIB, GMFG, ENSG00000290031, RPS16, CIC, ENSG00000213904, ZNF230, ZNF230-DT, PPP1R37, ENSG00000267348, EXOC3L2, ERCC1, VASP,
EML2, ENSG00000279407, AP2S1, NAPA, AC026803.2, SIGLECL1, ETFB, ENSG00000268889, ENSG00000269181, ZNF808, PPP1R12C, AC010327.8, ZNF579, CCDC106, AC006116.5, ZNF460, ZNF460-AS1, ZNF552, ZNF256, RPS5, MIR4754, ZNF446, AC012313.7, SLC27A5, AC012313.9,
RPS7, LOC124907726, ENSG00000236790, ENSG00000236008, AC007314.1, ROCK2, RNU2-13P, RNA5SP85, MIR3681HG, ENSG00000290030, LAPTM4A, ENSG00000223734, DNAJC27, DNAJC27-AS1, DNMT3A, HADHA, HADHB, SELENOI, ADGRF3, SNX17, SUPT7L, SLC4A1AP, MRPL33, BABAM2, RBKS,
ENSG00000277035, PPP1CB, LOC100505774, EHD3, BIRC6, RPL36AP14, CALM2, ENSG00000273269, FBXO11, LOC100506235, RNU6-282P, RTN4, CCDC85A, ENSG00000228590, B3GNT2, VPS54, AFTPH, ENSG00000260101, LINC02245, LOC105369167, AC007403.1, LOC101927661, PLEK, ENSG00000203395, ANTXR1,
SNRNP27, CD207, DYSF, CTNNA2, ENSG00000229385, AC022210.2, IMMT, AC009309.1, ENSG00000288960, ZNF514, ZNF2, ENSG00000289685, TMEM127, INPP4A, PDCL3, IL18RAP, LINC01159, ENSG00000235319, UXS1, GCC2, LIMS1, CCDC138, AC017002.6, ZC3H6, TTL,
CHCHD5, AMANZI, IL1RN, PSD4, TSN, NIFKP9, SFT2D3, UGGT1, ENSG00000289982, YBX1P7, CCNT2, ENSG00000224043, HNMT, ARHGAP15, QTMAN, AC105402.4, ENSG00000228236, LINC01931, RBM43, ARL5A, CACNB4, ARL6IP6, PRPF40A, AC061961.1, CYTIP,
ENSG00000289488, BAZ2B, BAZ2B-AS1, PLA2R1, TANK, ENSG00000224467, DHRS9, FASTKD1, ENSG00000213160, WIPF1, ATF2, MIR933, AC096649.1, AGPS, NFE2L2, AGPS-DT, AC068196.1, ENSG00000234663, MIR4437, ENSG00000289389, PDE1A, LOC124900540, AC021851.2, ZC3H15, AKAP19,
GLS, AC005540.1, NABP1, ENSG00000288900, STK17B, ENSG00000224442, HSPE1, HSPD1, HSPE1-MOB4, MOB4, SGO2, ORC2, ENSG00000183308, CFLAR, CFLAR-AS1, AC079354.3, ABI2, AC080075.1, FASTKD2, MDH1B, KLF7, MIR7845, ENSG00000229647, IDH1, ENSG00000232409,
ENSG00000287498, MIR6809, TNS1, TNS1-AS1, CTDSP1, AC021016.3, AC013448.1, MFF, MFF-DT, SCYGR10, ENSG00000290097, USP40, COPS8, COPS8-DT, SCLY, PER2, ENSG00000283635, ZCCHC3, SIRPB1, ENSG00000260861, ENSG00000274949, AL121890.3, SHLD1, CHGB, AL023913.1,
KIF16B, CFAP61, CRNKL1, KIZ, RPS15AP1, CD93, GZF1, AL109954.1, ENSG00000279322, PYGB, AL035071.2, E2F1, TRPC4AP, ROMO1, NFS1, SCAND1, AAR2, ENSG00000199691, DHX35, ENSG00000261431, AL023803.3, ZHX3, PI3, SEMG1, SEMG2,
PLTP, ZFAS1, SNORD12, SNORD12B, ENSG00000274760, ENSG00000277967, SNAI1, PTPN1, AURKA, CSTF1, CASS4, ATP5F1E, ENSG00000289837, AL354836.1, AJ009632.2, APP, APP-DT, LINC00189, GRIK1-AS3, KRTAP13-2, SOD1, ENSG00000234509, GART, SON, ENSG00000237945,
RCAN1, ENSG00000288711, ENSG00000159216, ENSG00000235888, C2CD2, ZBTB21, ZNF295-AS1, ABCG1, TRAPPC10, UBE2G2, ENSG00000236519, PRMT2, SLC25A18, MIR3198-1, BID, TUBA8, AC006547.2, SNAP29, PI4KA, PPIL2, LOC124905170, ENSG00000289489, RPL36P17, LIF, LIF-AS2,
OSM, PRR14L, Z82244.1, APOL6, Z82215.1, MFNG, APOBEC3H, TNRC6B, SNU13, C22orf46P, POLDIP3, Z93241.1, RNU12, SCUBE1-AS1, LOC124905134, TBC1D22A, TRCR1, MIR3667HG, PIM3, SCO2, SETMAR, LOC124906209, TADA3, ARPC4, TSEN2,
XPC, LSM3, CCDC174, NR2C2, FGD5-AS1, RBSN, ENSG00000289750, DAZL, SATB1, UBE2E2, ENSG00000289130, TOP2B, MIR4442, AZI2, ZCWPW2, ENSG00000283563, STT3B, ENSG00000288926, CNOT10, MLH1, EPM2AIP1, OXSR1, ZNF621, AC099541.1, ULK4,
CCDC13, KIF15, ENSG00000252410, CCRL2, CCR5AS, NBEAL2, MIR5193, GRM2, PARP3, RRP9, TLR9, SPCS1, SFMBT1, ENSG00000280417, RFT1, SLMAP, DNASE1L3, ACOX2, LOC124906379, PTPRG, ATXN7, MITF, FOXP1, LINC00877, GBE1,
LINC00506, AC021660.4, LOC124909401, TMEM30CP, TBC1D23, AC129803.1, NIT2, TOMM70, LNP1, ADGRG7, SENP7, CEP97, NFKBIZ, RDUR, BBX, DZIP3, SLC9C1, SLC35A5, ATG3, ATP6V1A, NAA50, AC108693.2, ZDHHC23, AC128687.2, ZBTB20,
AC026341.1, ENSG00000288896, NDUFB4, POLQ, GOLGB1, ENSG00000288868, EAF2, IQCB1, SEMA5B, UMPS, ENSG00000288713, ENSG00000289641, ENSG00000290035, KBTBD12, RNU2-37P, RUVBL1-AS1, MRPL3, LOC105374114, TOPBP1, ENSG00000291042, ENSG00000243832, ANAPC13, CEP63, ENSG00000288700, PCCB,
STAG1, STAG1-DT, SLC35G2, AC096992.2, DBR1, MRPS22, TFDP2, PLSCR1, LINC02032, AC092958.4, AC093001.2, AC108751.4, AADACP1, MBNL1, ENSG00000230457, VEPH1, LXN, C3orf80, IL12A-AS1, IFT80, SMC4, PDCD10, EIF5A2, AC061708.1, ENSG00000287899,
NLGN1, TBL1XR1, AC026355.3, LOC124900560, MFN1, GNB4, RPL29P34, LOC124906348, FXR1, SNHG33, ABCC5-AS1, AP2M1, MAP3K13, EIF4A2, AC112907.3, ST6GAL1, IL1RAP, ATP13A4, LINC02028, TNK2, ENSG00000224614, RNF168, EVC2, KIAA0232, TBC1D14,
SH3TC1, WDR1, ENSG00000289865, C9orf78P2, CD38, ENSG00000289849, PI4K2B, SEPSECS, ENSG00000281501, ENSG00000288940, LINC01258, N4BP2, MIR4802, LOC124900848, KCTD8, GNPDA2, FRYL, USP46, USP46-DT, RASL11B, TMEM165, SRD5A3-AS1, CLOCK, CEP135, EXOC1-AS1,
IGFBP7, AC111197.1, LOC101927145, UTP3, COX18, ANKRD17, CCNG2, BMP2K, BMP2K-DT, ANTXR2, FGF5, LIN54, ARHGAP24, AFF1, C4orf36, RNU6-112P, FAM13A, MMRN1, EIF4E, AC019131.1, ENSG00000251309, MANBA, TET2, ARHGEF38-IT1, TBCK,
AIMP1, HADH, CYP2U1-AS1, RPL34, RPL34-DT, LOC105377366, SNHG8, SNORA24, SYNPO2, FAT4, AC082650.2, LOC124900883, NOCT, MGST2, RNF150, GAB1, C4orf51, ENSG00000279376, RPS3A, FBXW7, MIR4453HG, MIR4453, TMEM154, MND1, TLR2P1,
PDGFC, ETFDH, C4orf46, PPID, AC074344.2, NAF1, GALNT7, GALNT7-DT, MIR4276, SPCS3, SPCS3-AS1, ENSG00000289149, AGA, AC020551.1, AC019193.2, ING2, ING2-DT, LINC02363, ACSL1, ENSG00000286256, LRP2BP, SORBS2, NDUFS6, MRPL36, ICE1,
ICE1-DT, LINC02160, AMACR, ENSG00000289791, RAI14, SLC1A3-AS1, FYB1, DAB2, ENSG00000289699, ENSG00000248668, AC034222.2, GHR, ANXA2R, ANXA2R-AS1, ZBTB35, TMEM267, AC114956.3, MOCS2, MOCS2-DT, ANKRD55-AS1, ANKRD55, PDE4D, SMIM15, ENSG00000251279, ENSG00000251682,
KIF2A, ENSG00000288643, DIMT1, PPWD1, CENPK, AC010280.1, CENPH, ENSG00000280187, ENSG00000244061, ZBED3, ZBED3-AS1, PDE8B, LHFPL2, ARSB, HOMER1, TENT2, AC008539.1, RNU6-606P, CCNH, ENSG00000285190, ENSG00000245526, MEF2C, AC008906.2, LNPEP, PJA2,
SLC25A46, STARD4-AS1, STARD4, NREP, ENSG00000224032, SNORA13, LOC105379130, DTWD2, ENSG00000251135, ENSG00000248853, AC025465.2, AC025465.1, ENSG00000249112, ZNF608, GRAMD2B, ENSG00000230929, CCDC192, RAPGEF6, FNIP1, ENSG00000273217, ENSG00000279584, ENSG00000197536, ENSG00000283782, PKD2L2, ENSG00000250159,
FAM13B, ENSG00000246323, ETF1, ENSG00000289155, CTNNA1, UBE2D2, CXXC5, CXXC5-AS1, APBB3, SLC35A4, PCDHA8, DIAPH1, ENSG00000228737, NR3C1, ENSG00000249881, MIR5197, PRELID2, FBXO38, ENSG00000247199, ENSG00000275871, MIR143, GM2A, HAVCR2, RNF145, TTC1,
MIR3142HG, MAT2B, ENSG00000253512, RARS1, DOCK2, ENSG00000253348, NPM1, MIR3912, BNIP1, ENSG00000253172, BOD1, ENSG00000279821, HNRNPAB, ENSG00000289390, MGAT4B, BTNL8, AC008443.9, MIR4638, TRIM41, ENSG00000233937, DUSP22, ENSG00000287265, SERPINB1, MIR4645, ENSG00000232999,
LOC124906551, NQO2, NQO2-AS1, ENSG00000271361, ENSG00000288612, ENSG00000260239, FARS2, LYRM4, FARS2-AS2, NRN1, AL031123.2, ENSG00000288860, SNRNP48, TXNDC5, ERVFRD-1, EDN1, MCUR1, ENSG00000289958, E2F3, ENSG00000289981, CDKAL1, PRL, ENSG00000289368, GMNN, ENSG00000282804,
AL160400.1, H3C3, H2AC7, H2BC7, ENSG00000282988, H4C5, H1-3, H4C8, ENSG00000289447, HCG11, HMGN4, H2BC11, ZNF184, AL021918.5, H2BC15, H2AC15, H3C12, AL358933.1, ZSCAN16-AS1, ZSCAN31, ENSG00000290051, MIR3934, LEMD2, HMGA1, ENSG00000288879,
RPL7P25, ENSG00000220643, RN7SL200P, PI16, FGD2, ENSG00000204110, ZFAND3, TREML1, ENSG00000290034, CCND3, RPL7L1, DNPH1, GTPBP2, MAD2L1BP, CENPQ, MMUT, MCM3, LOC730101, ENSG00000288014, PHF3, LMBRD1, KHDC1, CGAS, MTO1, COX7A2,
SENP6, AL132875.3, BCKDHB, LINC01526, AL360157.1, PRSS35, SYNCRIP, ENSG00000289988, COQ3, PNISR, ENSG00000228506, CCNC, PDSS2, OSTM1, SNX3, ENSG00000286562, AFG1L, ENSG00000220506, KRT18P65, ENSG00000228624, ZUP1, ROS1, NCOA7, L3MBTL3, SAMD3,
LINC01013, ENSG00000280155, STX7, VNN1, AL355881.1, SGK1, Z84486.1, AL445190.1, PDE7B, COX5BP2, MAP7, NHEG1, IFNGR1, MIR3145, LINC02941, ENSG00000234147, PEX3, ADAT2, RNA5SP221, ENSG00000257065, STX11, ADGB, ENSG00000289851, UST, RAET1E,
ENSG00000285991, DCPH1, RMND1, AL078582.1, SYNE1, SRP72P2, AL627422.2, AL590302.1, CCR6, AC004879.1, COXFA4, AC007029.1, PHF14, VWDE, CRPPA, TOMM7, ENSG00000286703, ENSG00000289109, CYCS, CBX3, HNRNPA2B1, HOXA1, HOTAIRM1, ENSG00000276528, MIR550A1,
MIR550B1, KBTBD2, SFRP4, STARD3NL, CDK13, ENSG00000259826, ENSG00000290065, PSMA2, MRPL32, ENSG00000256646, COA1, UBE2D4, AC020743.2, LOC100996437, RABGEF1, AC027644.3, ENSG00000291153, PMS2P4, BAZ1B, CCL24, CLDN12, ENSG00000273299, AKAP9, GATAD1, TMBIM7P,
AC000065.2, PON3, ENSG00000290101, AC005021.1, ENSG00000231170, DYNC1I1, BRI3, PDAP1, BUD31, COPS6, ZCWPW1, MEPCE, TSC22D4, ENSG00000289760, SH2B2, DUS4L, COG5, DUS4L-BCAP29, IFRD1, LOC107986837, FOXP2, TES, ENSG00000279086, ENSG00000213050, ENSG00000004866,
LSM8, ENSG00000289434, RNU7-54P, TNPO3, TPI1P2, AC084864.1, MEST, ENSG00000277269, AC234644.2, TMEM140, CYREN, AC083862.2, LOC107986749, RPS3AP28, BRAF, TMEM139, ZYX, FAM131B-AS2, ENSG00000286171, AC073140.2, GIMAP8, ABCB8, ENSG00000214106, ENSG00000201066, INSIG1,
INSIG1-DT, LMBR1, ENSG00000225365, LINC00689, VIPR2, ENSG00000254091, TNFRSF10B-AS1, ENSG00000289461, BNIP3L, ELP3, ENSG00000259196, LOC107986935, ENSG00000253182, SARAF, AC044849.1, AC087362.2, LINC03042, AC090739.1, THAP1, ENSG00000286837, ENSG00000279881, AC064807.3, CHCHD7, LINC00968, ENSG00000251396,
AC022182.1, NARS1P2, YTHDF3, ENSG00000270673, ARMC1, AC084082.1, RRS1, RRS1-DT, TCF24, CPA6, ENSG00000253216, SLCO5A1, SLCO5A1-AS1, AC104012.1, ELOC, LY96, LOC105375903, MIR2052, CRISPLD1, MRPS28, ZBTB10, PARAIL, DECR1, FLJ46284, AC084346.1,
CFAP418, CFAP418-AS1, RPL30, ENSG00000288752, ENSG00000202360, KLF10, ENSG00000253320, LOC101927413, LOC105375713, ENSG00000225885, CCN3, AC016405.2, TBC1D31, MIR4663, C8orf76, RNU6-628P, TMEM65, NDUFB9, TATDN1, AC084083.1, LRATD2, ENSG00000253438, PCAT2, MIR1207, PVT1,
PHF20L1, AC083843.2, ENSG00000289405, AC079015.1, ENSG00000289741, ZNF696, ENSG00000272172, SPATC1, SLC33A2, ENSG00000255530, RIC1, INCR1, LOC105375972, IFNA20P, IFNA2, NDUFB6, UBE2R2, UBAP2, RN7SKP114, ENSG00000288949, CCL19, EXOSC3, SLC25A51, KLF9, ENSG00000289159,
NMRK1, OSTF1, IDNK, SLC28A3-AS1, LINC02834, ENSG00000289123, IPPK, MIRLET7A1HG, FBP1, AL807757.2, RNU6-1160P, NANS, LOC102724684, ZNF189, MRPL50, ENSG00000228143, ENSG00000259953, ASTN2-AS1, CDK5RAP2, CNTRL, GSN, ENSG00000226783, LOC613206, LRRC8A, KYAT1,
PTPA, AL161785.2, ENSG00000179082, EXOSC2, ABL1, LOC128092248, MED27, AL445645.1, AL669970.2, EHMT1, ARRDC1-AS1, PNPLA4, ENSG00000285679, TMSB4X, ENSG00000289959, RNU5F-7P, ENSG00000286724, MAP3K15, CNKSR2, LOC124905258, MBTPS2, SMS, SAT1, SAT1-DT, LOC127933115,
PCYT1B, POLA1, DMD, RNU7-7P, ENSG00000270069, ENSG00000270499, ARAF, ENSG00000289890, RBM3, AC115618.1, SPIN4, MIR223HG, AR, NLGN3, ENSG00000274655, ENSG00000277577, ENSG00000291306, ENSG00000273974, PGK1, CYSLTR1, CENPI, BTK, ZMAT1, H2BW1, RTL4,
IL13RA2, RPL12P43, ENSG00000282933, THOC2, OCRL, MBNL3, MOSPD1, FHL1, ARHGEF6, ATP11C, HMGB3, TREX2, HAUS7

Transcription factor: NR4A1 (nuclear receptor subfamily 4 group A member 1)
